# RUNX3 Regulates p14-ARF R-HSA-8951936

Organism: Homo sapiens
Source: Enrichr library Reactome 2022
Set type: genes taking part in a curated pathway
Resource: https://reactome.org/download-data

Genes (10):
- RUNX1 (RUNX family transcription factor 1)
- TGFB1 (transforming growth factor beta 1)
- BRD2 (bromodomain containing 2)
- CCND1 (cyclin D1)
- CBFB (core-binding factor subunit beta)
- RUNX3 (RUNX family transcription factor 3)
- CDKN2A (cyclin dependent kinase inhibitor 2A)
- EP300 (EP300 lysine acetyltransferase)
- NRAS (NRAS proto-oncogene, GTPase)
- HDAC4 (histone deacetylase 4)
